microRNA set: Dlx3
Species: Mus musculus
Database: miEAA, TransmiR Transcription factors precursor

microRNAs (2):
mmu-mir-6236, mmu-mir-101c
